# atrial standstill 2

Organism: Xenopus tropicalis
Source: Alliance of Genome Resources disease annotations
Evidence codes: IEA electronic annotation

A heart conduction disease that is characterized by a transient or permanent absence of electrical and mechanical atrial activity and has material basis in homozygous mutation in the NPPA gene on chromosome 1p36.

Associated genes (1):
- nppa (natriuretic peptide A): implicated via orthology, IEA based on NPPA (Hsa)

Identifier: DOID:0080663
Synonyms: ATRST2
Parent terms: is a autosomal recessive disease; is a heart conduction disease; is a Atrial Dilation and Standstill
